deferiprone
Homo sapiens, DSigDB

Evidence: ChEMBL activity

Targets (4):
- BAZ2B (bromodomain adjacent to zinc finger domain 2B): Potency 44668.4 nM; Potency 39810.7 nM
- KDM4E (lysine demethylase 4E): Potency 8912.5 nM; Potency 7943.3 nM
- KDM4A (lysine demethylase 4A): Potency 15848.9 nM
- EHMT2 (euchromatic histone lysine methyltransferase 2): Potency 1584.9 nM
